# riboflavin binding

Organism: Canis lupus familiaris
Source: Gene Ontology annotations
Aspect: molecular function
Evidence codes: IBA biological aspect of ancestor; IEA electronic annotation

Binding to riboflavin.

Genes annotated directly (1):
- RTBDN (retbindin): enables, IBA; IEA

Identifier: GO:1902444
Parent terms: is a anion binding; is a heterocyclic compound binding
